Organism: Homo sapiens
Source: Harmonizome dataset DisGeNET Gene-Disease Associations
Set type: disease
Association: gene-disease associations curated from genetic association studies
Measurement: genetic association by data aggregation from genome-wide association and other genetic association studies

Genes (13):
BMPR2, CFTR, CTRC, JAK2, MPI, MYH9, PROC, PRSS1, PRSS2, RFT1, RHAG, SLC2A10, SPINK1

Gene set: Abnormal Thrombosis
Venous or arterial thrombosis (formation of blood clots) of spontaneous nature and which cannot be fully explained by acquired risk (e.g. atherosclerosis). (Human Phenotype Ontology, HP_0001977)
Link: https://www.disgenet.org/browser/0/1/0/C4025731
